peptidyl-proline dioxygenase activity
Dictyostelium discoideum, Gene Ontology annotations

Catalysis of the reaction: peptidyl L-proline + 2-oxoglutarate + O2 = peptidyl hydroxy-L-proline + succinate + CO2.

Identifier: GO:0031543
Parent terms: is a 2-oxoglutarate-dependent dioxygenase activity; is a catalytic activity, acting on a protein
Child terms with annotated genes: peptidyl-proline 4-dioxygenase activity (1)
Aspect: molecular function
Evidence codes: IBA biological aspect of ancestor

Genes annotated directly (1):
- phyA (prolyl 4-hydroxylase): enables, IBA
